Organism: Homo sapiens
Source: Alliance of Genome Resources disease annotations
Evidence codes: IAGP association of genotype and phenotype

Associated genes (1):
- PRKACA (protein kinase cAMP-activated catalytic subunit alpha): implicated, IAGP

Disease: primary pigmented nodular adrenocortical disease 4
A primary pigmented nodular adrenocortical disease that has material basis in duplication on chromosome 19p13 that includes the PRKACA gene.
Identifier: DOID:0070549
Synonyms: adrenal Cushing syndrome, due to PPNAD4; chromosome 19p13 duplication syndrome; PPNAD4
Parent terms: is a autosomal dominant disease; is a primary pigmented nodular adrenocortical disease
